nucleotide biosynthetic process (GO:0009165)
Drosophila melanogaster, FlyEnrichr library GO Biological Process GeneRIF

Set type: genes linked to the term through PubMed papers that mention both

Genes (11):
- Abl (Abl tyrosine kinase)
- Atf3 (Activating transcription factor 3)
- Ced-12 (Ced-12)
- cno (canoe)
- Hsp22 (Heat shock protein 22)
- N (Notch)
- Rab8 (Rab8)
- Rap1 (Rap1 GTPase)
- spdo (sanpodo)
- spg (sponge)
- strat (stratum)
